CFAP46 (Homo sapiens): relations recorded in curated interaction databases

CFAP46 interacts with AGO2 (BioGRID) [PMID 29955039]; ALDH1A3 (IntAct/BioGRID) [PMID 28514442]; DHPS (IntAct/BioGRID) [PMID 28514442]; GAPDHS (IntAct/BioGRID) [PMID 28514442]; H1-4 (IntAct/BioGRID) [PMID 30021884]; H2BC21 (IntAct/BioGRID) [PMID 30021884]; HMGA1 (IntAct/BioGRID) [PMID 30021884]; PRKAG1 (BioGRID) [PMID 31900314]; PRKN (BioGRID) [PMID 35256949]; TSR3 (IntAct/BioGRID) [PMID 28514442].